# Increased Circulating Creatinine Level MP:0005553

Organism: Mus musculus
Source: Enrichr library MGI Mammalian Phenotype Level 4 2024
Set type: genes associated with a phenotype
Resource: http://www.informatics.jax.org/

Genes (189):
Abcb4, Abcc6, Abcg8, Acbd5, Ace, Actg2, Acy3, Adam33, Adcy3, Adora1, Agt, Aqp1, Aqp11, Aqp3, Ar, Arhgdia, Arid1b, Arl15, Asphd1, Bcl2, Bcl7c, Bdkrb2, Blvrb, Bpgm, C1galt1,
Cacna1f, Camkmt, Capza2, Cbx6, Ccni, Cd2ap, Cd55, Cdk18, Chchd10, Clcnka, Cldn12, Cldn2, Col18a1, Col4a3, Col4a4, Col4a5, Crh, Csmd1, Cxcr2, Cybb, Cyp17a1, Cys1, Dbn1, Dctn1, Dlgap4,
Dnase1, Dsg1a, Duox2, Duoxa2, Egfr, Eif2ak2, Eppin, Fah, Fbxw8, Fgl2, Fyttd1, Gcnt2, Glis2, Gnao1, Gpd1, Gpr22, Gtf2e2, Gtpbp10, Hcar1, Hddc2, Cpd, Hpse, Id2, Ift43, Igsf9,
Ikzf3, Irf6, Itga1, Jarid2, Kctd1, Kctd15, Kdm4b, Kiss1r, Klhdc2, Lama5, Large1, Lepr, Lgmn, Lgr4, Lmnb2, Lonrf2, Lrba, Lrmda, Lrrc23, Lsm8, Mafb, Magi2, Gckr, Mapk13, Mitf,
Mocos, Mocs2, Morc4, Mras, Mrps35, Ndrg4, Ndufs1, Nek8, Nfe2l2, Nol9, Nos2, Nox4, Nphp1, Nphs2, Nt5dc2, Papolg, Parp1, Pik3c2a, Pkd2l2, Plpp3, Pou3f3, Ppil1, Ppp3ca, Pkd1, Prmt1,
Ptchd1, Ptgis, Ptgs2, Pttg1, Rab4b, REN, Rgs2, Rnf10, Rrm2b, Rsad2, Rspo1, Rubcn, Scand1, Scube3, Sdc1, Serpinb2, Sgms1, Spp1, Slc12a1, Slc13a3, Slc22a8, Slc28a1, Slc2a9, Slc38a10, Slc3a1,
Slc47a1, Smad3, Snca, Socs2, Xdh, Spred3, Spryd3, Sqstm1, Srsf4, Stk24, Stk3, Tead3, Tfap2b, Tgfb1, Thra, Timd4, Tmem127, Tmem218, Tox4, Tpo, Trh, Trp53i11, Tulp3, Ubp1, Ucn3,
Ulk3, Umod, Unc13c, Unc93b1, Uox, Upk3a, Usp1, Vegfa, Vim, Wnt1, Zfp354a, Zfp367, ZNF226, Zscan10
